AP3M1 (Homo sapiens): relations recorded in MSigDB transcription factor motif sets

AP3M1 has its expression controlled by HIF1A; MYC; SP1; TCF3.